microRNA set: FAM214A
Species: Homo sapiens
Database: miEAA, miRTarBase mature

microRNAs (5):
hsa-miR-15b-5p, hsa-miR-218-5p, hsa-miR-222-3p, hsa-miR-32-5p, hsa-miR-335-5p
